# trophoblast cell migration

Organism: Mus musculus
Source: Gene Ontology annotations
Aspect: biological process
Evidence codes: IEA electronic annotation; IMP mutant phenotype; ISO sequence orthology

Trophoblast cell migration that is accomplished by extension and retraction of a pseudopodium. Trophoblast cells line the outside of the blastocyst.

Genes annotated directly (8):
- Mmp2 (matrix metallopeptidase 2): involved in, IEA; ISO
- Acvr2b (activin receptor IIB): acts upstream of or within, ISO
- Gab3 (growth factor receptor bound protein 2-associated protein 3): acts upstream of or within, IMP (occurs in decidua basalis) PMID:31375526
- Smad3 (SMAD family member 3): acts upstream of or within, ISO | involved in, IEA; ISO
- Smad2 (SMAD family member 2): acts upstream of or within, ISO | involved in, IEA; ISO
- Tgfbr1 (transforming growth factor, beta receptor I): acts upstream of or within, ISO | involved in, IEA; ISO
- Mstn (myostatin): acts upstream of or within, ISO
- Itgb4 (integrin beta 4): acts upstream of or within, IMP PMID:21606200

Identifier: GO:0061450
Parent terms: is a ameboidal-type cell migration; part of embryo implantation
